Organism: Homo sapiens
Source: Harmonizome dataset DisGeNET Gene-Disease Associations
Set type: disease
Association: gene-disease associations curated from genetic association studies
Measurement: genetic association by data aggregation from genome-wide association and other genetic association studies

Genes (10):
ABCB1, AKT1, APOL2, CALM1, CALM2, CAMK2B, CNR1, FDFT1, GCC1, SCARB1

Gene set: Hashish Abuse
Link: https://www.disgenet.org/browser/0/1/0/C0018614
